Gene set: NEURODEGENERATIVE DISEASE
Species: Homo sapiens
Database: Enrichr library Jensen DISEASES Curated 2025
Set type: genes associated with a disease
Resource: http://diseases.jensenlab.org/

Genes (463):
A2M, AARS1, AARS2, ABCA7, ABHD16A, ACBD6, ACO2, ADAM10, AFG3L2, AGRN, AGTPBP1, AIFM1, ALDH18A1, ALG14, ALS2, AMFR, AMPD2, ANG, ANO10, ANXA11, AP4B1, AP4E1, AP4M1, AP4S1, AP5Z1,
APCS, APLP1, APOE, APP, APTX, AR, ARL6IP1, ASAH1, ASCC1, ATG5, ATG7, ATL1, ATM, ATN1, ATP13A2, ATP1A1, ATP1A3, ATP2B3, ATP5MC3, ATP6AP2, ATP7A, ATXN1, ATXN10, ATXN2, ATXN3,
ATXN7, B4GALNT1, BEAN1, BICD2, BSCL2, C19orf12, C9orf72, CACNA1A, CACNA1G, CADM3, CAPN1, CAPRIN1, CCDC88A, CCDC88C, CCNF, CDK5, CERS1, CHCHD10, CHCHD2, CHMP1A, CHMP2B, CHP1, CLCN6, CLN3, CLN5,
CLN6, CLN8, CLP1, CLU, CNP, CNR1, COA7, COASY, COQ2, COQ4, COQ7, COQ8A, COX6A1, CPT1C, CRAT, CSF1R, CST3, CSTB, CTSB, CTSD, CTSF, CWF19L1, CYLD, CYP2U1, CYP7B1,
DAB1, DAGLA, DAO, DBN1, DCAF8, DCTN1, DDHD1, DDHD2, DHTKD1, DNAJB2, DNAJC13, DNAJC3, DNAJC5, DNAJC6, DNM2, DPP6, DST, DSTYK, DTYMK, DYNC1H1, ECHS1, EEF2, EGR2, EIF4G1, ELOVL4,
ELOVL5, ELP1, ELP3, EMC1, EMILIN1, ENTPD1, EPM2A, EPRS1, ERBB4, ERLIN1, ERLIN2, EXOC2, EXOSC1, EXOSC3, EXOSC8, EXOSC9, FA2H, FARS2, FARSB, FAT2, FBLN5, FBXO38, FBXO7, FDXR, FGD4,
FGF14, FGGY, FICD, FIG4, FLVCR1, FMR1, FOLR1, FTH1, FTL, FUS, FXN, GAN, GARS1, GBA2, GBF1, GCH1, GCSH, GDAP1, GDAP2, GIGYF2, GJB1, GJC2, GNB4, GOSR2, GRID2,
GRM1, GRN, GSK3A, GSK3B, HACE1, HARS1, HEXA, HEXB, HIP1, HK1, HNRNPA1, HPDL, HSD17B10, HSPB1, HSPB3, HSPB8, HSPD1, HSPG2, HTRA2, HTT, IBA57, IGHMBP2, IL6, INF2, IREB2,
ITM2B, ITPR1, ITPR3, JAG1, KARS1, KCNA1, KCNC1, KCNC3, KCND3, KCTD7, KIDINS220, KIF1A, KIF1B, KIF1C, KIF5A, KLC2, KPNA3, L1CAM, LETM1, LITAF, LMNA, LMNB2, LRP12, LRRK2, LRSAM1,
MAG, MAP1B, MAPT, MARS1, MARS2, MATR3, MED11, MED25, MFN2, MFSD8, MME, MORC2, MPV17, MTMR2, MTPAP, NAGLU, NALCN, NARS1, NAXD, NAXE, NDRG1, NEFH, NEFL, NEK1, NFU1,
NGF, NHLRC1, NHLRC2, NIPA1, NKX6-2, NOP56, NOTCH2NLA, NOTCH2NLC, NPTX1, NR4A2, NRROS, NT5C2, OPA1, OPTN, PANK2, PARK7, PCLO, PCNA, PCYT2, PDK3, PDXK, PDYN, PFN1, PI4KA, PIK3R5,
PINK1, PITRM1, PLA2G6, PLD3, PLEKHG5, PLP1, PMP2, PMP22, PMPCA, PMPCB, PNKP, PNPLA6, PNPT1, POLG, POLR3B, POLR3K, PPP2R2B, PPP5C, PPT1, PRDM12, PRDM8, PRDX3, PRICKLE1, PRICKLE2, PRKCG,
PRKN, PRKRA, PRPH, PRPS1, PRUNE1, PRX, PSAP, PSEN1, PSEN2, PTPA, PTRHD1, PUM1, RAB10, RAB32, RAB39B, RAB7A, RALGPS2, RARS2, REEP1, REEP2, REPS1, RETREG1, RNF170, RTN2, RUBCN,
SACS, SAMD9L, SBF1, SBF2, SCARB2, SCN11A, SCN2A, SCYL1, SDHA, SELENOI, SEMA6B, SEPSECS, SERPINA3, SERPINI1, SETX, SH3TC2, SIGMAR1, SIRT2, SLC12A1, SLC12A6, SLC18A2, SLC1A3, SLC25A46, SLC30A10, SLC31A1,
SLC33A1, SLC39A14, SLC44A1, SLC52A2, SLC52A3, SLC5A6, SLC5A7, SLC6A3, SLC7A6OS, SLC9A1, SMN1, SMN2, SMPD1, SNCA, SNCAIP, SNX14, SOD1, SORL1, SPART, SPAST, SPG11, SPG21, SPG7, SPTAN1, SPTBN2,
SPTLC1, SPTLC2, SPTSSA, SQSTM1, STUB1, SURF1, SYNE1, SYNJ1, SYT14, TAF1, TANGO2, TARDBP, TBCD, TBCE, TBK1, TBP, TDP1, TDP2, TECPR2, TFG, TGM6, TH, THAP11, THG1L, TIA1,
TM2D3, TMEM106B, TMEM175, TMEM230, TMEM240, TMEM63C, TMX2, TOE1, TPP1, TREM2, TREX1, TRIM2, TRIP4, TRPC3, TRPM7, TRPV4, TSEN2, TSEN34, TSEN54, TTBK2, TUBA4A, TWNK, TXN2, UBA1, UBA5,
UBAP1, UBQLN2, UBQLN4, UBTF, UCHL1, UNC5C, UNC80, UQCRC1, VAC14, VAMP1, VAPB, VCP, VPS13A, VPS13C, VPS13D, VPS35, VPS37A, VPS41, VPS53, VRK1, VWA3B, WARS1, WARS2, WASHC5, WDR45,
WNK1, WWOX, XK, XRCC1, YARS1, YWHAE, YWHAG, YWHAQ, YWHAZ, ZFHX3, ZFYVE26, ZFYVE27, ZNHIT3
